Organism: Homo sapiens
Source: ChEA3 tissue library, endocrine glands
Content: genes co-expressed with the factor in samples of this tissue

Co-expressed genes (300):
NPM1P48, HMGB1P20, RPL5P15, ATP5MFP3, RPL21P126, RP11-366L18.1, RP11-1085N6.1, RP11-1046B16.1, TPT1P1, RP11-403P14.1, RPL13AP17, RP11-730A19.7, RPL23AP75, AC017079.4, BTF3P8, RP11-395C3.1, RP11-481E4.1, RPL7AP33, HNRNPA1P63, RP11-534L20.4, RPS26P55, RP4-597J3.1, RPS4XP21, RPL9P28, RP11-200A13.2,
EIF2S2P3, RP11-613C6.4, MTCYBP7, SINHCAFP1, RP11-118F2.2, RP11-215P8.1, RP4-612C19.1, RPS27AP3, RP11-248J23.5, RPL21P17, RP11-113C12.2, RPS26P8, HNRNPA1P21, HNRNPA1P13, RP11-91A18.1, NUTF2P2, RP13-824C8.2, RP11-516A11.1, RPL19P13, RPL15P1, RPL21P11, EEF1A1P32, RPL5P25, ATP5PBP6, RP11-77K12.7,
NPM1P6, GJD4, RPL7P37, RPS7P7, RPL27AP5, RP11-465N4.2, RP11-30K9.1, RPS14P4, RP11-462L8.2, TADA1, MYL6P2, RPS7P4, RP11-113A11.1, RP11-553P9.1, HSP90AA5P, CTD-2270N23.1, PUM3, DAQB-143M3.10, RP11-259P15.1, SNRNP48, TEX30, RPS26P2, CDK15, AC090602.2, XXBAC-BCX105D18.9,
RPS3AP12, RPL6P2, RPS4XP14, RPL34P34, RPS4XP11, RP13-15M17.1, AC096775.2, RPL9P32, RPL14P3, RPL36P16, RP11-677N16.1, ZNF729, RP11-77O7.1, HMGN1P10, RPL21P120, ATP5F1CP1, RPS7P6, RP11-19G24.1, CTD-2063L20.1, CTAGE16P, RP11-85G20.1, RPL21P50, DYNLL1P3, ABT1P1, RP11-48B14.1,
RP11-485M7.1, CTD-3066C23.1, SNRPFP1, HSP90B2P, RP11-252I14.1, RP11-471L13.3, AC008565.1, C5orf22, SETP7, RPS7P12, CTD-2060C23.1, RP11-715J22.1, WBP11P1, HSPD1P9, GNG13, LGALS4, EIF4A1P1, AC006539.2, RP11-301G21.1, CTB-33G10.1, RP11-242C24.2, RP4-738P11.3, RPL21P132, PHB1P21, DUX4L28,
RPS15AP9, SERBP1P1, RPS15AP24, GPR75-ASB3, RP11-397E7.1, AC006483.5, PSMD12P1, RP11-397G5.2, DNAJC12, RP11-365O16.5, RPL7P59, MTCO1P1, CTD-2651B20.2, RPL23P4, RP11-30K9.7, EEF1A1P26, AC068657.2, RP11-288G3.4, CYCSP11, HNRNPA1P37, RP11-487I5.4, RP11-90H3.2, RP5-1065J22.2, HAUS7, ANP32AP1,
PRDM13, RPS16P8, CCT6P4, RP11-24C14.1, MRPL42P4, HNRNPA1P36, AC093142.2, OR7A5, RPL9P5, RP3-340B19.2, DUX4L29, RPL7AP23, TUBAP4, C1QBPP1, TUBB4BP7, RP4-673D20.6, TRIM51HP, RP11-112N19.1, CTB-47B8.5, RP11-33E24.3, RPSAP1, FAM197Y6, FAM133DP, RP11-562I5.2, OR5B1P,
RP3-378P9.2, EEF1E1, THUMPD3P1, RP11-377D9.1, RP11-51L5.3, HNRNPA1P11, RPS20P32, RP11-185N2.1, TGIF1P1, RP4-595K12.1, RP3-486D24.1, HNRNPA1P32, AC067945.3, YWHAEP1, RP11-402G3.4, BTF3P10, RP11-156F23.2, RP11-237P21.1, RP11-599J14.2, RPL15P18, RP11-244J10.1, RP4-580O19.2, LSM3P4, RP11-579O24.1, PPT2-EGFL8,
RPL21P107, ZNF511-PRAP1, AFG1L, MRPS21P1, RP1-308E4.1, CTD-2312P21.1, HNRNPA1P72, HMGN1P11, GAS2L1P2, RPL5P33, CENPW, C1DP1, RP11-43D4.2, RP11-45P22.2, RP11-438N5.2, RPL22P19, RP11-345J13.1, RP11-179H18.5, RPL5P18, RP11-539G18.1, RPL21P4, HMGB1P30, PSMD4P1, NPM1P50, AC073072.7,
RP11-166B14.1, HNRNPA1P30, DYNC1I2P1, RP11-421N8.1, RPSAP43, GEMIN7, GEN1, HNRNPA3P8, RPL21P75, RPL21P127, AC005522.6, CTAGE10P, RPL7AP7, CTC-273B12.7, CHCHD2P6, RP11-317B17.3, RWDD4P1, EIF4A1P4, RP11-690G19.4, RPL35AP33, AP000568.2, CTD-2248H3.1, WDR4, HNRNPA1P20, RP4-728D4.3,
RP11-452K20.1, RP11-719K4.3, AC009120.8, EIF2S2P5, MAGOHB, RBM17P4, STAG3L4, PDCL3P4, AC002543.2, SLC52A3, RLIG1, SLIRP, RPL7P13, RPL23AP55, CCDC54, CELA3A, RP11-312J18.3, PGPEP1L, CTAGE1, RPL23AP78, CICP12, RPL10P5, ATP5PBP7, AC098828.3, ANXA2P2,
MTND2P5, RP1-303A1.1, HNRNPH1P3, RPL12P12, TTC9B, TMEM210, TGM5, FTLP10, EIF3EP1, GYG1P1, PSMA3, RP1-228P16.1, CTD-3193K9.1, HNRNPKP3, RPL9P2, BOLA1, GSTA11P, NUP107, RPS10-NUDT3, KLF2P2, PSMB11, AP000797.1, RP11-83J16.3, HNRNPCP10, STMN1P1

Transcription factor: SIM1 (SIM bHLH transcription factor 1)
